Colon_Solmi08_204genes
Homo sapiens, GeneSigDB

Table 5e. Significantly down-regulated E treatment Genes were selected with p-values < 0.05 and a fold change above 2 (Up-regulated) or below «(Down-regulated) in both cell lines. E = Epidermal growth factor 10 nmol/L; Cx10 = cetuximab 10 nmol/L; Gb = gefitinib 1?mol/L.

Tissue: Colon
Study organism: Human
Platform: Custom cDNA Array
Source paper: PMID 18691415, Table5e1

Genes (183):
ABCC1, ACOX3, ACP3, ACTR3B, ACTR8, ACVR1B, ADAM30, ADH7, AHI1, ANLN, ANXA5, APOB, APOBEC1, ARF4, ARG1, ARHGEF6, ARMC10, ARMC5, ASH1L, ATP6V1G2, BARX2, BHMT, BLK, CABLES2, CASP3,
CCDC47, CDC42BPB, CDC7, CDS1, COL1A2, CRAT, CRISPLD2, CTSL, DAB1, DCC, DHX16, DNAH9, DNAJC1, DYRK1A, DYRK3, EHD4, EIF1AY, ENO1, ENPEP, ETNPPL, EXOC6B, FGFR3, FLT3, FSCN3, FUCA1,
GALR1, GATA3, GNAS, GPNMB, GRIN1, GTF2I, HARS1, HAS2, HGSNAT, HIBCH, HIF1A, HIF1AN, HPCAL4, HPS3, IER2, IFNA17, ILF2, INA, ING5, INTS13, ISL1, ITGB3BP, JAM3, KIF26A, LAIR2,
LAMC3, LBX1, LIFR, LRRFIP1, MAGEA10, MAP4K3, MATR3, MCM4, METAP2, MLN, MMAB, MSR1, MYF6, MYO18B, MYO5A, MYPN, NACA, NECTIN4, NEK1, NFATC2IP, NPAS2, NR2E3, NR4A2, NRG1, NUMB,
NUP43, OS9, OSBPL1A, PAH, PAIP1, PASK, PAX3, PCBD2, PCDHGC3, PCNT, PDE4B, PDHB, PDPK1, PEX1, PGK2, PIGQ, PLA2G1B, PLAG1, PLD1, PLEKHF2, PLS3, PNN, POLR3G, PPP2R2B, PRKAA2,
PSG9, PTPN2, RAB11FIP3, RAD54L2, RARB, REEP6, RERE, RGS6, RPL7A, RPP40, RPS2, RPS6KA5, RTCA, RUNX2, SAMD4A, SAP30, SCG2, SDC1, SGIP1, SLC15A2, SLC22A6, SLC25A31, SLC41A2, SLC71A3P, SNX4,
SPAG9, SUMO1, SUMO2, TARBP2, TBC1D23, TBX19, TCEA1, TCEA2, TCP11, TEF, TFCP2, TIA1, TMED2, TNP1, TP53BP2, TPST2, TRAPPC12, TRIM5, TSPAN13, TSPAN3, TXNIP, UBE2D1, UGT2B7, VAT1, YBX3,
YWHAQ, YWHAZ, ZMAT3, ZNF140, ZNF254, ZNF407, ZNF432, ZNF638
